Disease: Kallmann syndrome
Species: Caenorhabditis elegans
Database: Alliance of Genome Resources disease annotations
Description: A hypogonadotropic hypogonadism with a defective sense of smell (anosmia or hyposmia).
Identifier: DOID:3614
Synonyms: anosmic hypogonadism; anosmic hypogonadisms; anosmic idiopathic hypogonadotropic hypogonadism; De Morsier-Kallman's syndrome; dysplasia olfactogenitalis of De Morsier; familial hypogonadism with anosmia
Parent terms: is a hypogonadotropic hypogonadism; is a syndrome; is a genetic disease; is a 46, XY Disorders of Sex Development
Child terms with annotated genes: hypogonadotropic hypogonadism 2 with or without anosmia (1); hypogonadotropic hypogonadism 1 with or without anosmia (1)
Evidence codes: IEA electronic annotation; IMP mutant phenotype

Associated genes (3):
- kal-1 (WAP-type 'four-disulfide core): implicated, IMP (gb503) PMID:16677626; IMP (ok1056) PMID:16677626; IMP (gb503) PMID:11874923
- egl-15 (Myoblast growth factor receptor egl-15;receptor protein-tyrosine kinase): implicated via orthology, IEA based on FGFR1 (Hsa)
- Y110A7A.9 (WD repeat-containing protein 11;WD_REPEATS_REGION domain-containing protein): implicated via orthology, IEA based on Wdr11 (Mmu)
